Organism: Xenopus laevis
Source: Alliance of Genome Resources curated wild-type expression (part 5 of 6)

Genes expressed here, continued:
- prmt1.L: (NF stage 20, RNA in situ) PMID:16214893; (NF stage 26, RNA in situ) PMID:16214893
- prmt1.S (protein arginine methyltransferase 1 S homeolog): (NF stage 26 to 32, RNA in situ) PMID:28634230
- prmt5.L: (NF stage 26 to 32, RNA in situ) PMID:28634230
- prmt7.L: (NF stage 33 and 34, RNA in situ) PMID:30127333; (NF stage 25, RNA in situ) PMID:30127333; 1 more
- prnp.L (prion protein L homeolog): (NF stage 1 to 47, RNA in situ) PMID:16466702
- prom1.L: (NF stage 1 to 66, RNA in situ) PMID:21655362
- prox1.L: (NF stage 26, RNA in situ) PMID:20116373; (NF stage 35 and 36, RNA in situ) PMID:20439428; 1 more
- prph.L: (NF stage 17, RNA in situ) PMID:9727831; (NF stage 16, RNA in situ) PMID:9727831; 20 more
- prps1.L: (NF stage 33 and 34, RNA in situ) PMID:19681139
- prpsap2.S: (NF stage 33 and 34, RNA in situ) PMID:29158442
- prrx1.L: (NF stage 33 and 34, RNA in situ) PMID:29896701
- prrx2.L: (NF stage 35 and 36, RNA in situ) PMID:29896701; (NF stage 33 and 34, RNA in situ) PMID:25446275
- psen2.L (presenilin 2 L homeolog): (adult frog stage, RNA in situ) PMID:9070286
- ptbp2.L: (NF stage 33 and 34, RNA in situ) PMID:23124965; (NF stage 24, RNA in situ) PMID:23124965
- ptbp3.S: (NF stage 33 and 34, RNA in situ) PMID:23124965
- ptch1.L: (NF stage 35 and 36, RNA in situ) PMID:16687448
- ptch1.S: (NF stage 32, RNA in situ) PMID:27555585; (NF stage 15, RNA in situ) PMID:21276789; 8 more
- ptch2.L: (NF stage 17, RNA in situ) PMID:23685334; (NF stage 15, RNA in situ) PMID:20534674; 4 more
- pten.L: (NF stage 26 to 32, RNA in situ) PMID:28634230
- ptf1a.L: (NF stage 33 and 34, RNA in situ) PMID:27578787; (NF stage 35 and 36, RNA in situ) PMID:22162130; 15 more
- ptk2.L: (NF stage 26 to 32, RNA in situ) PMID:28634230; (NF stage 35 and 36, RNA in situ) PMID:7649362
- ptk7.L: (NF stage 28, RNA in situ) PMID:7655077; (NF stage 29 and 30, RNA in situ) PMID:7655077
- ptmap12.L (prothymosin alpha like L homeolog): (NF stage 13 to 29/30, RNA in situ) PMID:9831640
- ptpn11b.L (protein tyrosine phosphatase, non-receptor type 11, b L homeolog): (NF stage 22, RNA in situ) PMID:18647419; (NF stage 28, RNA in situ) PMID:18647419
- ptpn13.L: (NF stage 26 to 29/30, RNA in situ) PMID:16086323; (NF stage 28, RNA in situ) PMID:16086323
- ptpn3.S: (NF stage 29 and 30, RNA in situ) PMID:15893974
- ptpra.S: (NF stage 24, RNA in situ) PMID:9671944; (NF stage 32, RNA in situ) PMID:9671944; 2 more
- ptprd.S: (NF stage 29 and 30, RNA in situ) PMID:10727868
- ptprf.L: (NF stage 19 to 25, RNA in situ) PMID:10727868; (NF stage 28, RNA in situ) PMID:10727868
- ptprs.S: (NF stage 28, RNA in situ) PMID:10727868; (NF stage 25, RNA in situ) PMID:10727868
- ptprt.L: (NF stage 25, RNA in situ) PMID:10727868; (NF stage 28, RNA in situ) PMID:10727868
- ptpru.L: (NF stage 35 and 36, RNA in situ) PMID:20431116
- ptprz1.L: (NF stage 1 to 66, RNA in situ) PMID:11179670
- pura.L (purine-rich element binding protein A L homeolog): (NF stage 32, RNA in situ) PMID:22196400
- purb.S: (NF stage 32, RNA in situ) PMID:22196400
- pygo2.S: (NF stage 25, RNA in situ) PMID:12941625; (NF stage 20, RNA in situ) PMID:12941625; 1 more
- qki.S: (NF stage 29 and 30, RNA in situ) PMID:9303534; (NF stage 24, RNA in situ) PMID:9303534; 1 more
- rab11b.S: (NF stage 32, RNA in situ) PMID:20308572
- rab11fip4.L: (NF stage 27, RNA in situ) PMID:24801179; (NF stage 33 and 34, RNA in situ) PMID:24801179
- rac1.L: (NF stage 25, RNA in situ) PMID:12049773; (NF stage 33 and 34, RNA in situ) PMID:12049773; 1 more
- rad21.S: (NF stage 26 to 32, RNA in situ) PMID:28634230
- rad54l.S: (NF stage 28 to 35/36, RNA in situ) PMID:14729263
- rad54l2.L: (NF stage 32, RNA in situ) PMID:14729263; (NF stage 28 to 35/36, RNA in situ) PMID:14729263
- rai1.S (retinoic acid induced 1 S homeolog): (NF stage 33 and 34, RNA in situ) PMID:24878353; (NF stage 23, RNA in situ) PMID:24878353; 2 more
- ralgds.L: (NF stage 32, RNA in situ) PMID:22196400
- ralgds.S: (NF stage 24 to 33/34, RNA in situ) PMID:25403746
- ran.S: (NF stage 27, RNA in situ) PMID:10906471; (NF stage 29 and 30, RNA in situ) PMID:25946333; 2 more
- ranbp1.S: (NF stage 28, RNA in situ) PMID:10906471; (NF stage 29 and 30, RNA in situ) PMID:10906471
- rap1a.L: (NF stage 28, RNA in situ) PMID:29290587
- rara.L: (NF stage 32, RNA in situ) PMID:16839186; (NF stage 28 to 29/30, RNA in situ) PMID:30560112; 7 more
- rarb.L: (NF stage 25, RNA in situ) PMID:16839186; (NF stage 33 and 34, RNA in situ) PMID:16839186; 1 more
- rarg.L: (NF stage 33 and 34, RNA in situ) PMID:27320915
- rarg.S: (NF stage 33 and 34, RNA in situ) PMID:8199051; (NF stage 24, RNA in situ) PMID:8199051; 2 more
- ras-dva1.L: (NF stage 25 to 45, RNA in situ) PMID:12711553; (NF stage 25, RNA in situ) PMID:12711553; 3 more
- rasgrp2.L (RAS guanyl releasing protein 2 (calcium and DAG-regulated) L homeolog): (NF stage 35 and 36, RNA in situ) PMID:19598105
- rassf10.L: (NF stage 25, RNA in situ) PMID:24360908; (NF stage 15, RNA in situ) PMID:24360908; 1 more
- rax.L: (NF stage 22, RNA in situ) PMID:26443635; (NF stage 19, RNA in situ) PMID:17110173; 2 more
- rax.S: (NF stage 32, RNA in situ) PMID:9076688; (NF stage 20, RNA in situ) PMID:9076688; 10 more
- rb1.S: (NF stage 16 to 19, RNA in situ) PMID:17188261; (NF stage 26 to 29/30, RNA in situ) PMID:17188261
- rbbp4.L: (NF stage 22, RNA in situ) PMID:19877271; (NF stage 33 and 34, RNA in situ) PMID:19877271; 3 more
- rbfox2.L: (NF stage 28, RNA in situ) PMID:15763213
- rbfox2.S: (NF stage 33 and 34, RNA in situ) PMID:24801179; (NF stage 27, RNA in situ) PMID:24801179
- rbm17.L: (NF stage 37 and 38, RNA in situ) PMID:15254896; (NF stage 28, RNA in situ) PMID:15254896
- rbm24.L: (NF stage 35 and 36 to 37/38, RNA in situ) PMID:21839736; (NF stage 28, RNA in situ) PMID:22954963
- rbm38.L: (NF stage 20, RNA in situ) PMID:14736748; (NF stage 17 to 20, RNA in situ) PMID:14736748; 3 more
- rbm42.L: (NF stage 10 to 20, RNA in situ) PMID:25403746; (NF stage 24 to 33/34, RNA in situ) PMID:25403746
- rbm4b.L: (NF stage 20, RNA in situ) PMID:18521943
- rbmx.S: (NF stage 25, RNA in situ) PMID:18521943; (NF stage 20, RNA in situ) PMID:18521943
- rbp1.L: (NF stage 66, RNA in situ) PMID:20506167; (NF stage 29 and 30, RNA in situ) PMID:28663132; 1 more
- rbpj.S: (NF stage 15 to 16, RNA in situ) PMID:9043084
- rbpms2.L: (NF stage 33 and 34, RNA in situ) PMID:19736324
- rcan1.L: (NF stage 32, RNA in situ) PMID:22196400
- rcan2.L: (NF stage 32, RNA in situ) PMID:22196400
- rcc2.L (regulator of chromosome condensation 2 L homeolog): (NF stage 27, RNA in situ) PMID:18094028
- rcor2.L: (NF stage 13 to 29/30, RNA in situ) PMID:9831640
- rdh10.L: (NF stage 33 and 34, RNA in situ) PMID:27320915; (NF stage 33 and 34, RNA in situ) PMID:29217200; 2 more
- rdh10.S: (NF stage 32, RNA in situ) PMID:19141675
- reep4.S: (NF stage 29 and 30, RNA in situ) PMID:19123125
- rel.L: (NF stage 15 to 22, RNA in situ) PMID:9593716; (NF stage 28, RNA in situ) PMID:9593716
- reln.L (reelin L homeolog): (NF stage 50 to 66, RNA in situ) PMID:12124768; (NF stage 35 and 36, RNA in situ) PMID:12124768
- rest.L (RE1 silencing transcription factor L homeolog): (NF stage 20, RNA in situ) PMID:16525062; (NF stage 35 and 36, RNA in situ) PMID:12351707; 1 more
- ret.S: (NF stage 26 to 32, RNA in situ) PMID:28634230; (NF stage 28, RNA in situ) PMID:9891877; 1 more
- rfx1.L (regulatory factor X1 L homeolog): (NF stage 26, RNA in situ) PMID:22227339; (NF stage 24, RNA in situ) PMID:22227339; 1 more
- rfx2.S (regulatory factor X2 S homeolog): (NF stage 28, RNA in situ) PMID:22227339; (NF stage 17, RNA in situ) PMID:22227339; 2 more
- rfx3.S: (NF stage 26, RNA in situ) PMID:22227339; (NF stage 24, RNA in situ) PMID:22227339; 1 more
- rfx4.L (regulatory factor X4 L homeolog): (NF stage 20, RNA in situ) PMID:24530844; (NF stage 29 and 30, RNA in situ) PMID:24530844
- rfx4.S: (NF stage 29 and 30, RNA in situ) PMID:24530844; (NF stage 25, RNA in situ) PMID:24530844; 3 more
- rfx5.L: (NF stage 24, RNA in situ) PMID:22227339; (NF stage 16, RNA in situ) PMID:22227339; 1 more
- rfx6.L: (NF stage 28, RNA in situ) PMID:21215266
- rfx7.L: (NF stage 29 and 30, RNA in situ) PMID:24530844; (NF stage 20, RNA in situ) PMID:24530844; 1 more
- rgl2.L: (NF stage 32, RNA in situ) PMID:22196400
- rgl3.L: (NF stage 32, RNA in situ) PMID:22196400
- rgma.L: (NF stage 35 and 36, RNA in situ) PMID:15671031; (NF stage 29 and 30, RNA in situ) PMID:15614765
- rgs3.L (regulator of G-protein signaling 3 L homeolog): (NF stage 39, RNA in situ) PMID:22275214
- rgs4.S: (NF stage 10.25 to 35/36, RNA in situ) PMID:10851124
- rheb.L: (NF stage 26 to 32, RNA in situ) PMID:28634230
- rhob.S: (NF stage 27, RNA in situ) PMID:17049930; (NF stage 16, RNA in situ) PMID:17049930; 2 more
- ric8a.S: (NF stage 15, RNA in situ) PMID:21726669; (NF stage 19, RNA in situ) PMID:21726669; 2 more
- ripply3.S: (NF stage 33 and 34, RNA in situ) PMID:19247927; (NF stage 32, RNA in situ) PMID:22354841
- rmnd5a.L: (NF stage 33 and 34, RNA in situ) PMID:25793641; (NF stage 33 and 34, RNA in situ) PMID:35543155
- rnf146.S: (NF stage 28, RNA in situ) PMID:28807725
- rnf38.L: (NF stage 32, RNA in situ) PMID:28096217
- rnmt.L: (NF stage 24, RNA in situ) PMID:27002806; (NF stage 35 and 36, RNA in situ) PMID:27002806; 2 more
- robo1.L: (NF stage 37 and 38, RNA in situ) PMID:19961927; (NF stage 33 and 34 to 37/38, RNA in situ) PMID:19961927; 1 more
- robo2.S: (NF stage 33 and 34, RNA in situ) PMID:19961927; (NF stage 32 to 44, RNA in situ) PMID:26605073
- robo3.L: (NF stage 37 and 38, RNA in situ) PMID:19961927; (NF stage 33 and 34, RNA in situ) PMID:19961927
- rock2.L: (NF stage 33 and 34, RNA in situ) PMID:21282601; (NF stage 35 and 36, RNA in situ) PMID:15739222
- ror2.L: (NF stage 28, RNA in situ) PMID:12399314; (NF stage 25, RNA in situ) PMID:22028899
- rp2.S: (NF stage 10 to 20, RNA in situ) PMID:25403746
- rpf2.S: (NF stage 24 to 26, RNA in situ) PMID:15254896; (NF stage 33 and 34 to 35/36, RNA in situ) PMID:15254896; 1 more
- rph3a.L (rabphilin 3A homeolog L): (NF stage 66, RNA in situ) PMID:11246212
- rpl32.L: (NF stage 22, RNA in situ) PMID:16281171
- rpl4.L (ribosomal protein L4 L homeolog): (NF stage 32, RNA in situ) PMID:9375795
- rpl5.L: (NF stage 32, RNA in situ) PMID:9375795
- rpl5.S: (NF stage 27, RNA in situ) PMID:10906471; (NF stage 29 and 30, RNA in situ) PMID:10906471
- rps13.L: (NF stage 32, RNA in situ) PMID:21084603
- rps15a.L: (NF stage 32, RNA in situ) PMID:9375795
- rps17.S: (NF stage 33 and 34, RNA in situ) PMID:15977180
- rps3.L: (NF stage 32, RNA in situ) PMID:9375795; (NF stage 25 to 32, RNA in situ) PMID:9375795
- rps3a.S: (NF stage 29 and 30, RNA in situ) PMID:10906471
- rpsa.S: (NF stage 32, RNA in situ) PMID:21084603
- rras2.L: (NF stage 32, RNA in situ) PMID:28096217
- rrbp1.L: (NF stage 29 and 30 to 32, RNA in situ) PMID:28034797
- rrbp1.S: (NF stage 32, RNA in situ) PMID:28034797
- rspo2.L: (NF stage 29 and 30, RNA in situ) PMID:15469841; (NF stage 50, RNA in situ) PMID:15469841; 3 more
- rtn1.L: (NF stage 32, RNA in situ) PMID:22196400
- rtn2.L: (NF stage 32, RNA in situ) PMID:22196400; (NF stage 32, RNA in situ) PMID:15765506; 4 more
- rtn3.L: (NF stage 24, RNA in situ) PMID:20503379; (NF stage 33 and 34, RNA in situ) PMID:29158442; 4 more
- rtn4.L (reticulon 4 L homeolog): (NF stage 32, RNA in situ) PMID:22196400; (NF stage 66, RNA in situ) PMID:7823155
- runx1.L (RUNX family transcription factor 1 L homeolog): (NF stage 20, RNA in situ) PMID:16217738; (NF stage 20, RNA in situ) PMID:20433948; 22 more
- runx1t1.L: (NF stage 15, RNA in situ) PMID:22121111
- runx3.L: (NF stage 25 to 40, RNA in situ) PMID:20433948; (NF stage 40, RNA in situ) PMID:20433948; 1 more
- rusc1.L: (NF stage 33 and 34, RNA in situ) PMID:27633991; (NF stage 35 and 36, RNA in situ) PMID:27633991
- rusc2.L: (NF stage 22, RNA in situ) PMID:27633991; (NF stage 33 and 34, RNA in situ) PMID:27633991
- ruvbl1.S: (NF stage 26, RNA in situ) PMID:10842076; (NF stage 29 and 30, RNA in situ) PMID:10842076
- s1pr1.L: (NF stage 32, RNA in situ) PMID:20712001; (NF stage 27, RNA in situ) PMID:20712001; 2 more
- s1pr2.L: (NF stage 40, RNA in situ) PMID:20712001
- s1pr5.L: (NF stage 24, RNA in situ) PMID:20712001; (NF stage 32, RNA in situ) PMID:20712001; 2 more
- sall1.L: (NF stage 33 and 34, RNA in situ) PMID:15893974; (NF stage 18, RNA in situ) PMID:15893974; 1 more
- sall1.S: (NF stage 37 and 38, RNA in situ) PMID:10535314
- sall3.L: (NF stage 14, RNA in situ) PMID:19595764; (NF stage 20 to 22, RNA in situ) PMID:19595764; 8 more
- sall4.L (spalt-like transcription factor 4 L homeolog): (NF stage 17, RNA in situ) PMID:15844096; (NF stage 15 to 28, RNA in situ) PMID:15844096; 1 more
- samd4a.L: (NF stage 32, RNA in situ) PMID:22196400
- samd4b.L: (NF stage 32, RNA in situ) PMID:22196400
- scn1a.L: (NF stage 24, RNA in situ) PMID:12351707
- scn1a.S: (NF stage 18, RNA in situ) PMID:12351707; (NF stage 24, RNA in situ) PMID:12351707
- scnn1d.L: (adult frog stage, RNA in situ) PMID:12764146
- scoc.S: (NF stage 37 and 38, RNA in situ) PMID:12204251
- scrn1.L: (NF stage 32, RNA in situ) PMID:22196400
- scrn3.L: (NF stage 32, RNA in situ) PMID:22196400
- sdc2.L (syndecan 2 L homeolog): (NF stage 33 and 34, RNA in situ) PMID:8951790; (NF stage 28, RNA in situ) PMID:8951790
- sdc3.L: (NF stage 33 and 34, RNA in situ) PMID:8951790
- sdc4.S: (NF stage 35 and 36, RNA in situ) PMID:18403410
- sdr16c5.L: (NF stage 35 and 36, RNA in situ) PMID:22291023; (NF stage 35 and 36 to 39, RNA in situ) PMID:22291023; 1 more
- sec23ip.S: (NF stage 26, RNA in situ) PMID:20308572
- sec61g.L: (NF stage 13 to 29/30, RNA in situ) PMID:9831640
- sema3a.L: (NF stage 25, RNA in situ) PMID:18985750; (NF stage 16 to 19, RNA in situ) PMID:18985750; 7 more
- sema3c.S: (NF stage 16 to 19, RNA in situ) PMID:18985750; (NF stage 28 to 32, RNA in situ) PMID:18985750; 3 more
- sema3d.S: (NF stage 23 to 27, RNA in situ) PMID:18985750; (NF stage 29 and 30, RNA in situ) PMID:18985750; 2 more
- sema3f.L: (NF stage 28, RNA in situ) PMID:31813957
- sema3fl.L: (NF stage 25, RNA in situ) PMID:18985750; (NF stage 23 to 27, RNA in situ) PMID:18985750; 5 more
- sema4a.L: (NF stage 28 to 32, RNA in situ) PMID:18985750
- sema4c.L: (NF stage 31, RNA in situ) PMID:18985750; (NF stage 14 to 15, RNA in situ) PMID:18985750
- sema4g.S (semaphorin 4G S homeolog): (NF stage 23 to 27, RNA in situ) PMID:18985750; (NF stage 16 to 19, RNA in situ) PMID:18985750; 1 more
- sema5b.S: (NF stage 32, RNA in situ) PMID:18985750; (NF stage 28 to 32, RNA in situ) PMID:18985750; 1 more
- sema6a.S: (NF stage 28, RNA in situ) PMID:18985750
- sema6b.L: (NF stage 35 and 36, RNA in situ) PMID:18985750; (NF stage 32, RNA in situ) PMID:18985750
- sema6d.L: (NF stage 26, RNA in situ) PMID:16281171; (NF stage 31, RNA in situ) PMID:16281171; 2 more
- senp1.L: (NF stage 41, RNA in situ) PMID:15298680
- senp1.S (SUMO specific peptidase 1 S homeolog): (NF stage 41, RNA in situ) PMID:15298680; (NF stage 28, RNA in situ) PMID:15298680
- septin5.S: (NF stage 10 to 20, RNA in situ) PMID:25403746; (NF stage 24 to 33/34, RNA in situ) PMID:25403746
- serbp1.L: (NF stage 48 to 49, RNA in situ) PMID:32678123
- serpine1.L: (NF stage 33 and 34, RNA in situ) PMID:15977180
- serpine2.L: (NF stage 29 and 30 to 35/36, RNA in situ) PMID:16797167; (NF stage 17, RNA in situ) PMID:38634469; 1 more
- serpine2.S: (NF stage 26, RNA in situ) PMID:38634469
- set.S: (NF stage 20, RNA in situ) PMID:16426602; (NF stage 28, RNA in situ) PMID:16426602
- setd1a.S (SET domain containing 1A S homeolog): (NF stage 26 to 32, RNA in situ) PMID:28634230
- setd7.L (SET domain containing (lysine methyltransferase) 7 L homeolog): (NF stage 29 and 30, RNA in situ) PMID:27578787
- setdb1.L: (NF stage 26 to 32, RNA in situ) PMID:28634230
- sf3a2.S: (NF stage 32, RNA in situ) PMID:21084603
- sf3b4.S: (NF stage 25 to 28, RNA in situ) PMID:26874011; (NF stage 28, RNA in situ) PMID:26874011
- sfrp1.L: (NF stage 35 and 36, RNA in situ) PMID:9806925; (NF stage 17 to 20, RNA in situ) PMID:19224982; 1 more
- sfrp2.S (secreted frizzled-related protein 2 S homeolog): (NF stage 26 to 28, RNA in situ) PMID:19224982; (NF stage 18, RNA in situ) PMID:15614765; 6 more
- sfrp5.L (secreted frizzled-related protein 5 L homeolog): (NF stage 17 to 20, RNA in situ) PMID:19224982
- sfxn1.L: (NF stage 28 to 37/38, RNA in situ) PMID:20737508
- sfxn3.L: (NF stage 39, RNA in situ) PMID:20737508; (NF stage 26 to 39, RNA in situ) PMID:20737508
- sfxn4.L: (NF stage 40, RNA in situ) PMID:20737508
- sfxn5.L: (NF stage 40, RNA in situ) PMID:20737508
- sh2d3c.L: (NF stage 33 and 34, RNA in situ) PMID:24801179; (NF stage 27, RNA in situ) PMID:24801179
- sh3bgr.L: (NF stage 35 and 36, RNA in situ) PMID:26116879; (NF stage 32, RNA in situ) PMID:26116879
- sh3bgrl.L: (NF stage 20 to 40, RNA in situ) PMID:26116879
- sh3bp5l.L: (adult frog stage, RNA in situ) PMID:17981148
- sh3rf1.S: (NF stage 22 to 66, RNA in situ) PMID:16125690
- shank1.L: (NF stage 32, RNA in situ) PMID:21445960; (NF stage 28, RNA in situ) PMID:21445960; 2 more
- shank2.L: (NF stage 33 and 34, RNA in situ) PMID:21445960; (NF stage 35 and 36, RNA in situ) PMID:21445960; 2 more
- shd.L: (NF stage 22, RNA in situ) PMID:15614783; (NF stage 18 to 22, RNA in situ) PMID:15614783
- shh.L: (NF stage 15 to 16, RNA in situ) PMID:20534674; (NF stage 33 and 34 to 35/36, RNA in situ) PMID:22791896; 44 more
- shisa2.L: (NF stage 35 and 36, RNA in situ) PMID:16741873; (NF stage 29 and 30, RNA in situ) PMID:16741873; 1 more
- shox2.L: (NF stage 25 to 42, RNA in situ) PMID:20858598
- shroom1.L: (NF stage 29 and 30, RNA in situ) PMID:19384856
- shroom2.L (shroom family member 2 L homeolog): (NF stage 25, RNA in situ) PMID:19384856; (NF stage 25, RNA in situ) PMID:16987870; 3 more
- shroom3.L: (NF stage 14 to 15, RNA in situ) PMID:20534674; (NF stage 15, RNA in situ) PMID:14680628; 3 more
- sia1.L: (NF stage 26, RNA in situ) PMID:18036787
- sim2.S: (NF stage 35 and 36, RNA in situ) PMID:11091086; (NF stage 29 and 30 to 35/36, RNA in situ) PMID:11091086
- sipa1l3.L: (NF stage 29 and 30, RNA in situ) PMID:27993984; (NF stage 35 and 36, RNA in situ) PMID:27993984
- six1.L: (NF stage 28, RNA in situ) PMID:27576864; (NF stage 28, RNA in situ) PMID:11231090; 22 more
- six2.L: (NF stage 39, RNA in situ) PMID:11231090; (NF stage 29 and 30, RNA in situ) PMID:11231090
- six2.S (SIX homeobox 2 S homeolog): (NF stage 28 to 29/30, RNA in situ) PMID:11231090
- six3.L (SIX homeobox 3 L homeolog): (NF stage 22 to 44, RNA in situ) PMID:15975940; (NF stage 33 and 34, RNA in situ) PMID:16752377; 12 more
- six3.S: (NF stage 35 and 36, RNA in situ) PMID:11231090; (NF stage 29 and 30, RNA in situ) PMID:11231090; 1 more
- six4.S: (NF stage 32 to 33/34, RNA in situ) PMID:15223346; (NF stage 24 to 27, RNA in situ) PMID:15223346
- six6.L: (NF stage 20, RNA in situ) PMID:11231090; (NF stage 29 and 30 to 35/36, RNA in situ) PMID:11231090; 3 more
- six6.S: (NF stage 29 and 30, RNA in situ) PMID:11231090; (NF stage 39, RNA in situ) PMID:11231090; 2 more
- ski.S: (NF stage 22, RNA in situ) PMID:23441061; (NF stage 20, RNA in situ) PMID:23441061; 2 more
- skida1.S: (NF stage 20, RNA in situ) PMID:16169285
- skp1.L: (NF stage 29 and 30, RNA in situ) PMID:17651506
- skp1.S: (NF stage 29 and 30, RNA in situ) PMID:17651506
- skp2.L: (NF stage 25, RNA in situ) PMID:18081928; (NF stage 33 and 34, RNA in situ) PMID:18081928
- slc12a1.L (solute carrier family 12 member 1 L homeolog): (NF stage 22, RNA in situ) PMID:15614783; (NF stage 18, RNA in situ) PMID:15614783
- slc16a1.S (solute carrier family 16 member 1 S homeolog): (NF stage 26 to 32, RNA in situ) PMID:28634230
- slc16a3.L: (NF stage 29 and 30, RNA in situ) PMID:15763213
- slc17a7.L: (NF stage 39 to 40, RNA in situ) PMID:28863786; (NF stage 33 and 34 to 40, RNA in situ) PMID:16506195
- slc19a1.L: (NF stage 29 and 30, RNA in situ) PMID:26144049
- slc1a1.L: (NF stage 35 and 36, RNA in situ) PMID:18492243
- slc20a1.L: (NF stage 35 and 36, RNA in situ) PMID:18492243; (NF stage 25, RNA in situ) PMID:16531124; 4 more
- slc25a10.L: (NF stage 35 and 36, RNA in situ) PMID:18492243
- slc25a27.L: (NF stage 66, RNA in situ) PMID:15914580
- slc25a5.L: (NF stage 32, RNA in situ) PMID:21084603
- slc26a4.3.L: (NF stage 29 and 30, RNA in situ) PMID:21266406
- slc27a2.L: (NF stage 22, RNA in situ) PMID:15614783
- slc27a3.L: (NF stage 29 and 30, RNA in situ) PMID:15614765
- slc2a3.L: (unspecified stage, RNA in situ) PMID:18492243
- slc31a1.L: (NF stage 32, RNA in situ) PMID:17620605
- slc32a1.S: (NF stage 27 to 29/30, RNA in situ) PMID:18262473; (NF stage 24 to 25, RNA in situ) PMID:18262473; 5 more
- slc3a2.L: (NF stage 20, RNA in situ) PMID:30625369; (NF stage 25, RNA in situ) PMID:30625369
- slc43a2.L: (NF stage 24, RNA in situ) PMID:21069826; (NF stage 37 and 38, RNA in situ) PMID:21069826
- slc4a1.L: (NF stage 31, RNA in situ) PMID:21266406
- slc4a4.L: (NF stage 37 and 38, RNA in situ) PMID:16531124; (NF stage 33 and 34 to 35/36, RNA in situ) PMID:25446030; 1 more
- slc6a1l.L (solute carrier family 6 (neurotransmitter transporter), member 1 like L homeolog): (NF stage 33 and 34 to 40, RNA in situ) PMID:16506195
- slc6a1l.S: (NF stage 33 and 34 to 40, RNA in situ) PMID:16506195; (NF stage 40, RNA in situ) PMID:16506195; 4 more
- slc6a5.S: (NF stage 27 to 29/30, RNA in situ) PMID:18262473; (NF stage 35 and 36 to 37/38, RNA in situ) PMID:18262473; 4 more
- slc6a9.S: (NF stage 27 to 29/30, RNA in situ) PMID:18262473; (NF stage 33 and 34, RNA in situ) PMID:18262473; 4 more
- slc7a13.S: (NF stage 35 and 36, RNA in situ) PMID:17875669
- slc7a5.S: (NF stage 25, RNA in situ) PMID:30625369; (NF stage 35 and 36, RNA in situ) PMID:30625369
- slc7a8.L: (NF stage 35 and 36, RNA in situ) PMID:18492243
- slc8a1.S: (NF stage 35 and 36, RNA in situ) PMID:18492243
- slc9a1.S: (NF stage 29 and 30, RNA in situ) PMID:18492243
- slit1.L (slit guidance ligand 1 L homeolog): (NF stage 32, RNA in situ) PMID:30993182
- slit1.S (slit guidance ligand 1 S homeolog): (NF stage 29 and 30, RNA in situ) PMID:19961927; (NF stage 33 and 34, RNA in situ) PMID:20071533; 3 more
- slit2.S: (NF stage 33 and 34, RNA in situ) PMID:20071533; (NF stage 32 to 44, RNA in situ) PMID:26605073; 2 more
- smad1.L: (NF stage 10 to 26, RNA in situ) PMID:8756281; (NF stage 15 to 26, RNA in situ) PMID:8756281
- smad1.S: (NF stage 26 to 32, RNA in situ) PMID:28634230; (NF stage 29 and 30, RNA in situ) PMID:9076683
- smad10.S: (NF stage 31, RNA in situ) PMID:10207044
- smad2.S: (NF stage 25 to 28, RNA in situ) PMID:15496439; (NF stage 37 and 38, RNA in situ) PMID:15496439; 2 more
- smad3.L: (NF stage 32, RNA in situ) PMID:21515365; (NF stage 27 to 40, RNA in situ) PMID:11404094
- smad4.L: (NF stage 26 to 32, RNA in situ) PMID:28634230; (NF stage 31, RNA in situ) PMID:10207044
- smad6.L: (NF stage 35 and 36, RNA in situ) PMID:9734784
- smad7.L: (NF stage 28, RNA in situ) PMID:21633009; (NF stage 11 to 28, RNA in situ) PMID:9449668
- smarca2.L: (NF stage 32, RNA in situ) PMID:14729263; (NF stage 28 to 35/36, RNA in situ) PMID:14729263
- smarca4.L: (NF stage 28 to 32, RNA in situ) PMID:14729263
- smarca4.S: (NF stage 33 and 34, RNA in situ) PMID:15576411; (NF stage 25 to 33/34, RNA in situ) PMID:15576411; 2 more
- smarca5.L: (NF stage 26 to 33/34, RNA in situ) PMID:16169710; (NF stage 35 and 36, RNA in situ) PMID:14729263; 4 more
- smarcad1.L: (NF stage 28 to 35/36, RNA in situ) PMID:14729263; (NF stage 28, RNA in situ) PMID:14729263
- smarcal1.L: (NF stage 28, RNA in situ) PMID:14729263; (NF stage 28 to 35/36, RNA in situ) PMID:14729263
- smarcc1.L: (NF stage 17 to 22, RNA in situ) PMID:12204251; (NF stage 23, RNA in situ) PMID:12204251
- smarce1.L: (NF stage 29 and 30, RNA in situ) PMID:12128220; (NF stage 24, RNA in situ) PMID:12128220
- smchd1.L (structural maintenance of chromosomes flexible hinge domain containing 1 L homeolog): (NF stage 27, RNA in situ) PMID:28067911
- smo.L: (NF stage 29 and 30 to 32, RNA in situ) PMID:27320915; (NF stage 41, RNA in situ) PMID:12620982
- smoc1.L: (NF stage 17, RNA in situ) PMID:19414592; (NF stage 20 to 25, RNA in situ) PMID:19414592
- smurf2.L: (NF stage 26, RNA in situ) PMID:11158580
- smurf2.S: (NF stage 22 to 35/36, RNA in situ) PMID:22674516
- snai1.S: (NF stage 26 to 32, RNA in situ) PMID:28634230; (NF stage 29 and 30, RNA in situ) PMID:17089409
- snai2.L: (NF stage 35 and 36, RNA in situ) PMID:10964470; (NF stage 35 and 36, RNA in situ) PMID:18521943; 7 more
- snca.L: (NF stage 35 and 36, RNA in situ) PMID:21761485; (NF stage 28, RNA in situ) PMID:21761485; 2 more
- sncb.L: (NF stage 22, RNA in situ) PMID:21761485; (NF stage 23, RNA in situ) PMID:21761485; 4 more
- sncg.S: (NF stage 35 and 36, RNA in situ) PMID:21761485; (NF stage 35 and 36, RNA in situ) PMID:18287203; 6 more
- snd1.S: (NF stage 26 to 32, RNA in situ) PMID:28634230
- snrnp27.S: (NF stage 28, RNA in situ) PMID:15977180; (NF stage 33 and 34, RNA in situ) PMID:15977180
- snrpe.L: (NF stage 28, RNA in situ) PMID:15893974
- sntb2.S: (NF stage 32, RNA in situ) PMID:21084603
- snx27.L: (NF stage 18, RNA in situ) PMID:23722234
- socs3.L: (NF stage 33 and 34, RNA in situ) PMID:25403746
- sostdc1.S: (NF stage 35 and 36, RNA in situ) PMID:12900447
- sox10.L (SRY-box 10 L homeolog): (NF stage 32, RNA in situ) PMID:19718754; (NF stage 25, RNA in situ) PMID:23172757; 9 more
- sox11.L: (NF stage 31, RNA in situ) PMID:23874955; (NF stage 35 and 36, RNA in situ) PMID:12047350; 13 more
- sox12.S: (NF stage 20, RNA in situ) PMID:25286121
- sox13.S: (NF stage 32 to 35/36, RNA in situ) PMID:20308572
- sox14.S: (NF stage 32, RNA in situ) PMID:18956331; (NF stage 37 and 38, RNA in situ) PMID:18956331
- sox15.L: (NF stage 15, RNA in situ) PMID:15464588; (NF stage 17, RNA in situ) PMID:18992330; 4 more
- sox18.L: (NF stage 29 and 30, RNA in situ) PMID:16193513
- sox18.S: (NF stage 28 to 29/30, RNA in situ) PMID:16193513
- sox2.L: (NF stage 21 to 22, RNA in situ) PMID:15223346; (NF stage 18, RNA in situ) PMID:16112102; 55 more
- sox2.S: (NF stage 24, RNA in situ) PMID:16908518; (NF stage 35 and 36, RNA in situ) PMID:27320915; 8 more
- sox21.L: (NF stage 28, RNA in situ) PMID:27576864; (NF stage 24, RNA in situ) PMID:27576864
- sox21.S: (NF stage 33 and 34, RNA in situ) PMID:18956331; (NF stage 17, RNA in situ) PMID:18956331
- sox3.L: (NF stage 32, RNA in situ) PMID:23874955; (NF stage 25 to 28, RNA in situ) PMID:26864374; 2 more
- sox3.S: (NF stage 28 to 32, RNA in situ) PMID:17089409; (NF stage 17 to 21, RNA in situ) PMID:17933792; 34 more
- sox4.L: (NF stage 26 to 28, RNA in situ) PMID:25286121; (NF stage 24, RNA in situ) PMID:23874955; 7 more
- sox5.S: (NF stage 26 to 41, RNA in situ) PMID:11784034; (NF stage 25, RNA in situ) PMID:25453832
- sox7.L: (NF stage 40, RNA in situ) PMID:14678825; (NF stage 33 and 34, RNA in situ) PMID:14678825; 2 more
- sox8.L: (NF stage 24, RNA in situ) PMID:16943273; (NF stage 35 and 36, RNA in situ) PMID:16943273; 1 more
- sox9.L: (NF stage 20 to 28, RNA in situ) PMID:21309066; (NF stage 26, RNA in situ) PMID:29038306; 4 more
- sox9.S: (NF stage 26, RNA in situ) PMID:20667918; (NF stage 27, RNA in situ) PMID:20692252; 20 more
- sp5.S: (NF stage 27, RNA in situ) PMID:22826267; (NF stage 19, RNA in situ) PMID:22826267; 2 more
- sp5l.S: (NF stage 32 to 66, RNA in situ) PMID:12049774
- sp8.L: (NF stage 29 and 30, RNA in situ) PMID:16278889; (NF stage 18 to 44, RNA in situ) PMID:16278889
- sparc.S: (NF stage 25, RNA in situ) PMID:7848827; (NF stage 18, RNA in situ) PMID:7848827; 1 more
- spdl1.L: (NF stage 29 and 30, RNA in situ) PMID:15893974
- speg.L: (NF stage 29 and 30, RNA in situ) PMID:15763213
- sphk1.L: (NF stage 40, RNA in situ) PMID:18077591
- spon1.L: (NF stage 33 and 34, RNA in situ) PMID:8124714
- spon1.S: (NF stage 22 to 24, RNA in situ) PMID:17034782; (NF stage 22 to 44, RNA in situ) PMID:21276789; 2 more

Structure: nervous system
Anatomical system that has as its parts the brain and spinal cord, nerves, ganglia, and parts of the receptor organs and that receives and interprets stimuli and transmits impulses to the effector organs.
Identifier: XAO:0000177
Parent terms: is a anatomical system
Child terms with annotated genes: sensory system (1619)
